# vascular type Ehlers-Danlos syndrome

Organism: Mus musculus
Source: Alliance of Genome Resources disease annotations
Evidence codes: IEA electronic annotation; TAS traceable author statement

An Ehlers-Danlos syndrome that has material basis in heterozygous mutation in the COL3A1 gene on chromosome 2q32 and that is characterized by the association of unexpected organ fragility (arterial/bowel/gravid uterine rupture) with inconstant physical features as thin, translucent skin, easy bruising and acrogeric traits.

Associated genes (1):
- Col3a1 (collagen, type III, alpha 1): implicated, TAS (Col3a1<tm1Jae>) PMID:9050868; TAS (Col3a1<m1Lsmi>) PMID:21071432 | implicated via orthology, IEA based on COL3A1 (Hsa)

Identifier: DOID:14756
Synonyms: AUTOSOMAL DOMINANT EHLERS-DANLOS SYNDROME, VASCULAR TYPE; autosomal dominant type IV Ehlers-Danlos syndrome; EDSVASC; Ehlers Danlos Syndrome, arterial type; Ehlers Danlos syndrome, Ecchymotic type; Ehlers Danlos syndrome, Sack Barabas type
Parent terms: is a autosomal dominant disease; is a Ehlers-Danlos Syndrome Type 4
